locomotion involved in locomotory behavior
Rattus norvegicus, Gene Ontology annotations

Self-propelled movement of a cell or organism from one location to another in a behavioral context; the aspect of locomotory behavior having to do with movement.

Identifier: GO:0031987
Synonyms: locomotion during locomotory behaviour
Parent terms: is a locomotion; part of locomotory behavior
Aspect: biological process
Evidence codes: IDA direct assay; IEP expression pattern; IMP mutant phenotype; ISO sequence orthology

Genes annotated directly (3):
- Adgrl3 (adhesion G protein-coupled receptor L3): involved in, ISO
- Pnoc (prepronociceptin): involved in, IDA PMID:21223310; IMP PMID:23219985
- Pdyn (prodynorphin): involved in, IEP PMID:27430399

Genes annotated directly: acts upstream of or within, ISO (7):
Ppp3cb, Fzd4, Myo5a, Rcan2, Rcan1, Slc25a46, Gpr37
